autophagosome
Xenopus laevis, Gene Ontology annotations

A double-membrane-bounded compartment that engulfs endogenous cellular material as well as invading microorganisms to target them to the lytic vacuole/lysosome for degradation as part of macroautophagy.

Identifier: GO:0005776
Synonyms: autophagic vacuole
Parent terms: is a vacuole
Child terms with annotated genes: autophagosome membrane (19)
Aspect: cellular component
Evidence codes: IEA electronic annotation

Genes annotated directly: located in, IEA (40):
ambra1.S, atg4b.L, atg4b.S, becn1.L, gabarap.L, gabarapl1.S, gabarapl2.L, gabarapl2.S, map1lc3a.L, map1lc3b.S, map1lc3c.L, nbr1.L, nbr1.S, ncoa4.S, optn.L, optn.S, pik3r4.L, pik3r4.S, rab12.L, rab12.S, rab23.S, sqstm1.L, tbc1d5.L, tmem230.L, tmem230.S,
tp53inp1.L, tp53inp1.S, tp53inp2.L, tp53inp2.S, ubqln1.S, ubqln4.L, ubqln4.S, uvrag.L, uvrag.S, vps33a.L, vps33a.S, wdr81.L, wipi1.L, wipi1.S, wipi2.L

Further genes annotated to more specific terms (17):
atg9a.L, atg9a.S, atp13a2.L, atp6ap2.L, atp6ap2.S, lamp2.L, lamp2.S, rab24.L, rab24.S, rab30.L, rab30.S, snap29.L, snap29.S, tm9sf1.L, tm9sf1.S, tmem150b.L, tmem150b.S
